# ZNF613 (zinc finger protein 613)

Organism: Homo sapiens
Source: ChEA3 tissue library, colon
Content: genes co-expressed with the factor in samples of this tissue

Co-expressed genes (300):
CCT4P2, RP11-451O13.1, RP11-744H18.1, CIR1P1, RP1-102G20.4, BOLA3P2, FTLP19, OR4N5, DEFB123, AC144838.3, AC068538.2, RP11-140I16.2, RP11-960H2.1, RP11-90D4.4, DEFA9P, AC009541.1, C1QBPP1, OR4P1P, CYP2T3P, CTD-2557P19.4, RP11-780M14.1, OR10B1P, RP11-552J9.9, MICOS10P2, RP11-231I13.2,
RP11-145A3.4, AC013467.1, SRIP3, CSNK1A1P3, RP13-13A3.1, AC012354.8, OR4K15, OR56A4, PRELID3BP5, CTD-2528L19.3, OR2T33, SNRPGP10, RP11-101E19.8, DAP3P1, AC136352.2, OR4A21P, RP11-1110J8.1, ZNF859P, TUBAP1, MAN1A2P1, SEC11B, FHP1, RP11-56M3.1, WBP1LP1, GABRG1,
TRBV11-3, RP11-294C11.8, RP11-583F24.5, AC018880.1, MIOXP1, FSCB, KHDC1P1, OR7E125P, RP11-27M5.1, RPS20P21, SFTPC, AC092638.1, IGKV1D-22, TRBV11-1, TUBB8P10, ATP1B3P1, AC092646.1, DASS-161H22.6, CH17-60O17.4, DUX4, RP4-796I17.5, AL161905.1, AC019185.2, CTC-493P15.2, IGHV1OR15-6,
ZNF603P, OR6K1P, TPT1P1, CTC-523E23.10, RP11-347H15.5, NPM1P17, RP11-374M1.10, HSPE1P2, KRTAP13-2, RPL12P6, FTLP8, ZNF729, RP4-725G10.3, AC016734.2, AK4P6, HNRNPA1P1, RP11-248J23.7, NHLRC1, RP11-351I21.6, RP11-486O13.5, TAS2R5, FKBP4P6, CH17-128G5.1, RP11-262D11.2, CLPS,
OR2AT1P, RPL17P43, TRDV1, TPM3P2, RPL31P58, VDAC1P2, GGT2P, LONRF2P2, ZNF214, RP4-801G22.2, RP11-293A21.2, RP11-554D14.4, COX5BP6, TMEFF2, SPO11, RP11-588L15.1, CH17-262O2.1, IGLV11-55, AP000295.9, RP11-104C4.6, NHP2P2, FMO6P, RP11-521A24.1, WFDC6, HSPE1P8,
RP11-211N8.6, OPN4, ABCG4, MEP1AP4, PHOX2A, NEK2P4, KLKP1, BMPR1AP1, OR7E59P, AC007790.4, RP11-266L9.4, RP1-144F13.4, MTCO1P46, CNGB3, SERBP1P6, AADACL3, AC007389.2, SCGB3A1, AC007908.1, CLK2P1, GGT4P, NPAP1P4, CIAO2AP2, RP11-201K10.3, RPS15AP24,
CTD-2315A10.2, RP11-548K12.1, RPL19P21, AC105052.1, AP000705.8, GGTLC2, RP11-309P22.1, IPMKP1, PIH1D2, RP11-384B12.2, VTI1BP1, RSL24D1P9, OR7E12P, PIERCE2, LYZL1, IGHV1-68, RP11-570P14.1, C3orf49, AL138479.3, OR7E55P, RP11-257K9.8, HNRNPA1P37, DAP3P2, PABPN1L, RP11-312J18.5,
CSNK1A1L, RP11-54F2.1, FNDC9, KRT18P2, ST13P10, ADH5P4, HDGFP1, CMTM5, FTLP15, FO538757.2, KRT18P45, RPL7P29, TIMCCP1, RBPJP6, SAPCD2P2, HNRNPA1P13, ZNF564, HMGCLL1, UBQLN3, ZAR1, SUB1P1, CCKAR, IGHVII-26-2, AC136289.1, CARM1LP,
PPIAP13, RPL10P3, ZSCAN9, RP11-557C9.1, RP11-325P15.2, IL13, TERF1P3, RP11-812E19.9, OVCH1, CTD-2290C23.2, KRT35, HNRNPCP8, ANAPC1P1, RPS3AP4, CTD-2331H12.8, AC087163.2, RPS2P55, SPANXB1, RP11-19G24.1, SERPINH1P1, RPS6P25, SFTPA1, ANKRD35, KRT2, G6PC2,
VTI1BP2, WDR88, AC022210.2, ADAD2, PRDX3P4, ATP5PBP6, RP11-637O19.3, CEBPE, HMGB1P41, BORCS7-ASMT, RPS26P47, FNDC8, IGSF11, ERVFRD-1, RP11-112N19.2, RP11-410C4.1, ADH5P3, RPL10L, RP11-468E2.6, LRRC10, RP11-597A11.4, RP11-436H11.1, RPL23AP59, PSMC1P9, RP11-554D14.2,
IGKV2D-23, PCOTH, STON2, RP11-553E24.1, SMARCE1P6, KRT18P8, KRT16P6, RP11-20O24.4, DRC5, FRG1JP, RP11-360O19.5, FAM133DP, NAA11, AC021876.4, RPS24P17, RP11-574M7.2, AC008694.2, RPS15AP11, SEPTIN4, ERMARD, SLC25A39P1, ZNF552, SDCBPP1, BGLAP, CYP4F30P,
HNRNPA1P59, ARL4AP2, RP11-1180F24.1, CTD-3006G17.2, CRYBB3, C10orf90, HNRNPA1P50, AC009948.7, FAM90A24, PDHB, RP11-1109M24.14, ST13P5, USP29, POM121L1P, DNAJC8P1, C2orf80, MAG, RPL21P42, RPL36AP51, PGAM1P5, POLR3B, KLF2P2, RPS3AP22, RPL5P4, KRT18P54
